GO term: bile acid nuclear receptor activity
Species: Macaca mulatta
Database: Gene Ontology annotations
Description: A nuclear receptor activity regulated by a bile acid binding and modulating the transcription of specific gene sets transcribed by RNA polymerase II.
Identifier: GO:0038186
Parent terms: is a nuclear receptor activity
Aspect: molecular function
Evidence codes: IEA electronic annotation

Genes annotated directly (2):
- NR1H4 (nuclear receptor subfamily 1 group H member 4): enables, IEA
- VDR (vitamin D receptor): enables, IEA
